Organism: Mus musculus
Source: miEAA, MirGeneDB node family precursor

microRNAs (2):
- mmu-mir-186
- mmu-mir-873a

microRNA set: Mammalia
